microRNA set: phosphopyruvate hydratase activity (GO:0004634)
Species: Mus musculus
Database: miEAA, GO Annotations indirect mature

microRNAs (35):
mmu-miR-883a-5p, mmu-miR-10a-5p, mmu-miR-665-3p, mmu-miR-539-5p, mmu-miR-297a-5p, mmu-miR-339-5p, mmu-miR-208a-5p, mmu-miR-431-5p, mmu-miR-384-5p, mmu-miR-30e-5p, mmu-miR-5121, mmu-miR-466o-3p, mmu-miR-669e-5p, mmu-miR-30a-5p, mmu-miR-30b-5p, mmu-miR-1192, mmu-miR-804, mmu-miR-10b-5p, mmu-miR-301b-3p, mmu-miR-30d-5p, mmu-miR-706, mmu-miR-24-3p, mmu-miR-1195, mmu-miR-709, mmu-miR-3967,
mmu-miR-1190, mmu-miR-218-5p, mmu-miR-297c-5p, mmu-miR-495-3p, mmu-miR-3089-5p, mmu-miR-297b-5p, mmu-miR-30c-5p, mmu-miR-466m-3p, mmu-miR-669d-5p, mmu-miR-466l-3p
